Organism: Mus musculus
Source: miEAA, GO Annotations indirect mature

microRNAs (9):
mmu-miR-19b-3p, mmu-miR-297a-5p, mmu-miR-223-3p, mmu-miR-212-3p, mmu-miR-182-5p, mmu-miR-301b-3p, mmu-miR-9-5p, mmu-miR-132-3p, mmu-miR-34a-3p

microRNA set: initiation of primordial ovarian follicle growth (GO:0001544)
